Organism: Homo sapiens
Source: LncTarD

Positively regulated targets (1):
- NEAT1 (nuclear paraspeckle assembly transcript 1): Gastric cancer, DNA methylation, cell invasion(+);cell migration(+); PMID 31290116

Regulator (lncRNA or gene): ALKBH5 (alkB homolog 5, RNA demethylase)
